spiracular histoblast nest abdominal 2
Drosophila melanogaster, FlyBase phenotype annotations (phenotypic class, or the anatomical structure affected)

Histoblast nest of abdominal segment 2. It forms an attachment between the epidermis and the spiracle in the larva (Hartenstein, 1993) and generates the spiracle and perispiracular epidermis of the adult during metamorphosis (Ninov et al., 2007).

Identifier: FBbt:00001828
Parent terms: is a spiracular histoblast nest abdominal; part of larval abdominal segment 2

Genes whose perturbation gives this phenotype (1):
- Egfr (Epidermal growth factor receptor): Egfr<top-CA> PMID:28306127; Egfr<f7> PMID:28306127
